Organism: Homo sapiens
Source: miEAA, GO Annotations indirect mature

microRNAs (26):
- hsa-let-7b-5p
- hsa-miR-1324
- hsa-miR-149-5p
- hsa-miR-16-5p
- hsa-miR-186-5p
- hsa-miR-3064-5p
- hsa-miR-3126-3p
- hsa-miR-342-5p
- hsa-miR-3652
- hsa-miR-423-3p
- hsa-miR-4430
- hsa-miR-4436a
- hsa-miR-4477b
- hsa-miR-4505
- hsa-miR-4524b-3p
- hsa-miR-4700-3p
- hsa-miR-4794
- hsa-miR-5000-3p
- hsa-miR-510-5p
- hsa-miR-512-5p
- hsa-miR-5589-5p
- hsa-miR-5787
- hsa-miR-608
- hsa-miR-6504-5p
- hsa-miR-664a-5p
- hsa-miR-6842-3p

microRNA set: negative regulation of maintenance of mitotic sister chromatid cohesion, centromeric (GO:2000719)
